lateral line
Danio rerio, Alliance of Genome Resources curated wild-type expression

The lateral line consists of small sensory patches (neuromasts) located superficially on the skin or just under the skin in fluid-filled canals on the head and body of all fishes and most amphibians. The lateral line develops from cranial ectodermal placodes situated behind the ear and between the eye and ear.

Identifier: ZFA:0001469
Synonyms: lateral lines
Parent terms: is a portion of tissue; part of lateral line system
Child terms with annotated genes: mandibular lateral line (11); middle lateral line (10); occipital lateral line (11); opercular lateral line (9); supraorbital lateral line (13); otic lateral line (13); infraorbital lateral line (13); posterior lateral line (103); anterior lateral line (60); dorsal lateral line (1)
Aspect: zebrafish anatomy

Genes expressed here (85):
- mcama (melanoma cell adhesion molecule a): (Pharyngula:Prim-25, RNA in situ); (Pharyngula:Prim-15, RNA in situ)
- gjb3 (gap junction protein beta 3): (Pharyngula:High-pec, RNA in situ); (Hatching:Long-pec, RNA in situ)
- otofa (otoferlin a): (Larval:Day 5, immunohistochemistry) PMID:20809368
- ttll3 (tubulin tyrosine ligase-like family, member 3): (Hatching:Long-pec, RNA in situ) PMID:21262966
- kif17 (kinesin family member 17): (Hatching:Long-pec, RNA in situ) PMID:18304522
- odf3l2a (outer dense fiber of sperm tails 3-like 2a): (Larval:Protruding-mouth, RNA in situ) PMID:37367482
- aopep (aminopeptidase O (putative)): (Pharyngula:Prim-25, RNA in situ); (Pharyngula:Prim-15, RNA in situ)
- micall2a (mical-like 2a): (Larval:Protruding-mouth, RNA in situ) PMID:21035094
- adgrb1a (adhesion G protein-coupled receptor B1a): (Hatching:Long-pec, RNA in situ)
- egr2b (early growth response 2b): (Larval:Day 5, RNA in situ) PMID:32098766; (Larval:Day 4, RNA in situ) PMID:27418670
- s100z (S100 calcium binding protein Z): (Larval:Day 5, RNA in situ)
- saxo2 (stabilizer of axonemal microtubules 2): (Larval:Protruding-mouth, RNA in situ) PMID:37367482
- mbpb (myelin basic protein b): (Adult, RT-PCR) PMID:29946237; (Larval:Day 4, RNA in situ) PMID:29946237
- mxra8b (matrix-remodelling associated 8b): (Pharyngula:High-pec, RNA in situ); (Hatching:Long-pec, RNA in situ)
- klf17 (KLF transcription factor 17): (Larval:Day 5, RNA in situ); (Pharyngula:High-pec, RNA in situ); 1 more
- rspo1 (R-spondin 1): (Hatching:Long-pec, RNA in situ) PMID:28087636
- dusp14 (dual specificity phosphatase 14): (Larval:Protruding-mouth, RNA in situ) PMID:35401113
- irx1a (iroquois homeobox 1a): (Pharyngula:Prim-25, RNA in situ) PMID:17685478
- col17a1b (collagen, type XVII, alpha 1b): (Hatching:Long-pec, RNA in situ) PMID:20670682
- ncam1b (neural cell adhesion molecule 1b): (Hatching:Long-pec, RNA in situ); (Pharyngula:High-pec, RNA in situ)
- appa (amyloid beta precursor protein a): (Pharyngula:Prim-25, RNA in situ) PMID:22275008
- med11 (mediator complex subunit 11): (Larval:Protruding-mouth, RNA in situ) PMID:36001086
- vgll4l (vestigial like 4 like): (Pharyngula:Prim-25, RNA in situ) PMID:29454044
- prdx1 (peroxiredoxin 1): (Larval:Protruding-mouth, RNA in situ) PMID:23458150
- foxd3 (forkhead box D3): (Larval:Protruding-mouth, immunohistochemistry) PMID:16364284
- wif1 (wnt inhibitory factor 1): (Pharyngula:Prim-25, RNA in situ) PMID:25268888
- gpr84 (G protein-coupled receptor 84): (Larval:Protruding-mouth, RNA in situ) PMID:24704214
- cfl1 (cofilin 1): (Larval:Protruding-mouth, RNA in situ) PMID:21203473; (Larval:Day 4, RNA in situ) PMID:21203473; 2 more
- vgll4b (vestigial-like family member 4b): (Hatching:Long-pec, RNA in situ) PMID:29454044
- nr1d2b (nuclear receptor subfamily 1, group D, member 2b): (Larval:Day 5, RNA in situ)
- gata2a (GATA binding protein 2a): (Pharyngula:Prim-15, RNA in situ) PMID:31564611
- gfi1aa (growth factor independent 1A transcription repressor a): (Larval:Protruding-mouth, RNA in situ) PMID:27432513
- mical2b (microtubule associated monooxygenase, calponin and LIM domain containing 2b): (Larval:Protruding-mouth, RNA in situ) PMID:21035094
- lsr (lipolysis stimulated lipoprotein receptor): (Pharyngula:High-pec, RNA in situ); (Hatching:Long-pec, RNA in situ)
- nr4a1 (nuclear receptor subfamily 4, group A, member 1): (Larval:Day 5, RNA in situ)
- myo7aa (myosin VIIAa): (Larval:Day 5, RNA in situ) PMID:39081296; (Larval:Day 4, RNA in situ) PMID:39081296; 1 more
- adamts9 (ADAM metallopeptidase with thrombospondin type 1 motif, 9): (Larval:Days 7-13, RNA in situ) PMID:33290818
- nfkbiab (nuclear factor of kappa light polypeptide gene enhancer in B-cells inhibitor, alpha b): (Larval:Protruding-mouth, RNA in situ) PMID:27980067; (Hatching:Long-pec, RNA in situ) PMID:27980067
- dnaaf1 (dynein axonemal assembly factor 1): (Larval:Protruding-mouth, RNA in situ) PMID:18385425
- nfkbiaa (nuclear factor of kappa light polypeptide gene enhancer in B-cells inhibitor, alpha a): (Larval:Protruding-mouth, RNA in situ) PMID:27980067
- lmo4b (LIM domain only 4b): (Hatching:Long-pec, RNA in situ); (Pharyngula:High-pec, RNA in situ)
- plcb3 (phospholipase C, beta 3 (phosphatidylinositol-specific)): (Hatching:Long-pec, RNA in situ); (Pharyngula:High-pec, RNA in situ); 2 more
- stat3 (signal transducer and activator of transcription 3 (acute-phase response factor)): (Larval:Day 5, RNA in situ) PMID:22855815
- pkd2 (polycystic kidney disease 2): (Hatching:Long-pec, immunohistochemistry) PMID:16943304
- lrtm2a (leucine rich repeat transmembrane protein 2a): (Larval:Day 5, RNA in situ)
- jag2b (jagged canonical Notch ligand 2b): (Pharyngula:Prim-25, RNA in situ); (Pharyngula:Prim-15, RNA in situ); 2 more
- rorb (RAR-related orphan receptor B): (Larval:Day 5, RNA in situ)
- fgf10a (fibroblast growth factor 10a): (Pharyngula:High-pec, RNA in situ); (Hatching:Long-pec, RNA in situ)
- nr1d2a (nuclear receptor subfamily 1, group D, member 2a): (Larval:Day 5, RNA in situ)
- iqgap3 (IQ motif containing GTPase activating protein 3): (Larval:Day 4, RNA in situ) PMID:40239295; (Larval:Protruding-mouth, RNA in situ) PMID:40239295
- gon4la (gon-4 like a): (Larval:Day 5, RNA in situ) PMID:41935090; (Larval:Protruding-mouth, RNA in situ) PMID:41935090
- irf7 (interferon regulatory factor 7): (Larval:Protruding-mouth, RNA in situ) PMID:34779143; (Hatching:Long-pec, RNA in situ) PMID:34779143
- met (MET proto-oncogene, receptor tyrosine kinase): (Hatching:Long-pec, RNA in situ); (Pharyngula:Prim-25, RNA in situ); 2 more
- gsta.1 (glutathione S-transferase, alpha tandem duplicate 1): (Hatching:Long-pec, RNA in situ); (Pharyngula:High-pec, RNA in situ)
- fzd8a (frizzled class receptor 8a): (Hatching:Long-pec, RNA in situ) PMID:19595791
- sar1b (secretion associated, Ras related GTPase 1B): (Larval:Protruding-mouth, RNA in situ) PMID:25559265; (Larval:Day 4, RNA in situ) PMID:25559265
- icn (ictacalcin): (Larval:Day 5, RNA in situ) PMID:18275604
- mbpa (myelin basic protein a): (Larval:Day 4, RNA in situ) PMID:28415697; (Larval:Protruding-mouth, RNA in situ) PMID:16364284; 6 more
- chchd4b (coiled-coil-helix-coiled-coil-helix domain containing 4b): (Larval:Day 5, RNA in situ) PMID:30457989
- qkib (QKI, KH domain containing, RNA binding b): (Larval:Protruding-mouth, RNA in situ) PMID:26727370
- f11r.1 (F11 receptor, tandem duplicate 1): (Pharyngula:Prim-15, RNA in situ); (Hatching:Long-pec, RNA in situ); 3 more
- capsla (calcyphosine like a): (Larval:Day 5, RNA in situ)
- morn3 (MORN repeat containing 3): (Larval:Day 5, RNA in situ)
- rorcb (RAR-related orphan receptor C b): (Larval:Protruding-mouth, RNA in situ)
- znf32: (Hatching:Long-pec, RNA in situ) PMID:27626680; (Larval:Protruding-mouth, RNA in situ) PMID:27626680; 1 more
- pcdh15a (protocadherin-related 15a): (Larval:Day 4, RNA in situ) PMID:28219986
- bdnf (brain derived neurotrophic factor): (Larval:Day 4, RNA in situ) PMID:24588510
- arhgap17a (Rho GTPase activating protein 17a): (Pharyngula:High-pec, RNA in situ); (Hatching:Long-pec, RNA in situ)
- anxa13l (annexin A13, like): (Larval:Day 5, RNA in situ)
- hopx (HOP homeobox): (Larval:Day 5, RNA in situ)
- nrxn3b (neurexin 3b): (Larval:Day 5, RNA in situ) PMID:39254120
- gjb8 (gap junction protein beta 8): (Hatching:Long-pec, RNA in situ) PMID:20737512; (Larval:Protruding-mouth, RNA in situ) PMID:20737512
- twf2b (twinfilin actin-binding protein 2b): (Pharyngula:Prim-15, RNA in situ); (Pharyngula:High-pec, RNA in situ); 3 more
- qki2 (QKI, KH domain containing, RNA binding 2): (Larval:Protruding-mouth, RNA in situ) PMID:26727370
- ankef1a (ankyrin repeat and EF-hand domain containing 1a): (Larval:Protruding-mouth, RNA in situ) PMID:37367482
- ctsk (cathepsin K): (Hatching:Long-pec, RNA in situ); (Pharyngula:High-pec, RNA in situ)
- sox10 (SRY-box transcription factor 10): (Hatching:Long-pec, RNA in situ) PMID:12167410
- anxa4 (annexin A4): (Pharyngula:Prim-15, RNA in situ) PMID:25176043; (Pharyngula:Prim-25, RNA in situ) PMID:25176043
- rtn4rl2b (reticulon 4 receptor-like 2b): (Larval:Day 5, RNA in situ)
- ttll6 (tubulin tyrosine ligase-like family, member 6): (Hatching:Long-pec, RNA in situ) PMID:21262966
- mir200a (microRNA 200a): (Larval:Protruding-mouth, RNA in situ) PMID:15919954
- syne2a (spectrin repeat containing, nuclear envelope 2a): (Larval:Day 5, RNA in situ)
- mag (myelin associated glycoprotein): (Larval:Day 5, RNA in situ)
- nrxn3a (neurexin 3a): (Larval:Day 5, RNA in situ) PMID:39254120
- pink1 (PTEN induced kinase 1): (Larval:Protruding-mouth, RNA in situ) PMID:20600915

Further genes annotated to more specific terms (110):
- adka (adenosine kinase a)
- anos1a (anosmin 1a)
- atf5b (activating transcription factor 5b)
- atoh1a (atonal bHLH transcription factor 1a)
- atoh1c (atonal bHLH transcription factor 1c)
- atp1b2b (ATPase Na+/K+ transporting subunit beta 2b)
- atp2b1a (ATPase plasma membrane Ca2+ transporting 1a)
- bap1 (BRCA1 associated deubiquitinase 1)
- cacna1da (calcium voltage-gated channel subunit alpha1 Da)
- calb2b (calbindin 2b)
- casr (calcium sensing receptor)
- cav1 (caveolin 1)
- cd74a (CD74 molecule, major histocompatibility complex, class II invariant chain a)
- cd9a (CD9 molecule a)
- cd9b (CD9 molecule b)
- cgnb (cingulin b)
- cldn3c (claudin 3c)
- cldnb (claudin b)
- cldnk (claudin k)
- cry3a (cryptochrome circadian regulator 3a)
- ctbp2a (C-terminal binding protein 2a)
- ctbp2l (C-terminal binding protein 2, like)
- cyyr1 (cysteine and tyrosine rich 1)
- dachb (dachshund b)
- def6a (DEF6 guanine nucleotide exchange factor a)
- dla (deltaA)
- dnmt1 (DNA methyltransferase 1)
- dre-mir-182 (microRNA 182)
- dre-mir-183 (microRNA 183)
- emx2 (empty spiracles homeobox 2)
- eya1 (EYA transcriptional coactivator and phosphatase 1)
- fat1a (FAT atypical cadherin 1a)
- fat1b (FAT atypical cadherin 1b)
- fgfr1a (fibroblast growth factor receptor 1a)
- fndc7rs1 (fibronectin type III domain containing 7, related sequence 1)
- fzd6 (frizzled class receptor 6)
- fzd7b (frizzled class receptor 7b)
- gdf6a (growth differentiation factor 6a)
- gmds (GDP-mannose 4,6-dehydratase)
- gnb1a (G protein subunit beta 1a)
- gon4lb (gon-4 like b)
- gpc4 (glypican 4)
- grhl2b (grainyhead like transcription factor 2b)
- gstp1.2 (glutathione S-transferase pi 1.2)
- hdac3 (histone deacetylase 3)
- hnrnpaba (heterogeneous nuclear ribonucleoprotein A/Ba)
- hspa5 (heat shock protein family A (Hsp70) member 5)
- il6 (interleukin 6 (interferon, beta 2))
- il6r (interleukin 6 receptor)
- il6st (interleukin 6 cytokine family signal transduce)
- ildr1b (immunoglobulin like domain containing receptor 1b)
- irs1 (insulin receptor substrate 1)
- jak2b (Janus kinase 2b)
- khdrbs1a (KH RNA binding domain containing, signal transduction associated 1a)
- lgr6 (leucine rich repeat containing G protein-coupled receptor 6)
- lpar2b (lysophosphatidic acid receptor 2b)
- manf (mesencephalic astrocyte-derived neurotrophic factor)
- mdga2a (MAM domain containing glycosylphosphatidylinositol anchor 2a)
- med13b (mediator complex subunit 13b)
- ndrg2 (NDRG family member 2)
- ndrg3b (ndrg family member 3b)
- neurod1 (neuronal differentiation 1)
- nf2a (NF2, moesin-ezrin-radixin like (MERLIN) tumor suppressor a)
- nf2b (NF2, moesin-ezrin-radixin like (MERLIN) tumor suppressor b)
- otofb (otoferlin b)
- pabpc1b (poly A binding protein, cytoplasmic 1 b)
- pcsk5a (proprotein convertase subtilisin/kexin type 5a)
- phf8 (PHD finger protein 8)
- pho (phoenix)
- plp1b (proteolipid protein 1b)
- plxnb2a.1 (plexin b2a, tandem duplicate 1)
- plxnb2b (plexin b2b)
- prdx2 (peroxiredoxin 2)
- prox1a (prospero homeobox 1a)
- rab11ba (RAB11B, member RAS oncogene family, a)
- rer1 (retention in endoplasmic reticulum sorting receptor 1)
- rltgr (RAMP-like triterpene glycoside receptor)
- rnpc3 (RNA-binding region (RNP1, RRM) containing 3)
- robo3 (roundabout, axon guidance receptor, homolog 3 (Drosophila))
- ruvbl2 (RuvB-like AAA ATPase 2)
- s100t (S100 calcium binding protein T)
- s1pr2 (sphingosine-1-phosphate receptor 2)
- sarm1 (sterile alpha and TIR motif containing 1)
- scn1ba (sodium channel, voltage-gated, type I, beta a)
- scn1bb (sodium channel, voltage-gated, type I, beta b)
- scrib (scribble planar cell polarity protein)
- sema3d (sema domain, immunoglobulin domain (Ig), short basic domain, secreted, (semaphorin) 3D)
- six1b (SIX homeobox 1b)
- slc12a5b (solute carrier family 12 member 5b)
- slc25a3b (solute carrier family 25 member 3b)
- slc4a2b (solute carrier family 4 member 2b)
- slc71a1-1 (solute carrier family 71 member 1-1)
- smpx (small muscle protein X-linked)
- socs3a (suppressor of cytokine signaling 3a)
- spry1 (sprouty homolog 1, antagonist of FGF signaling (Drosophila))
- st3gal1l (ST3 beta-galactoside alpha-2,3-sialyltransferase 1, like)
- stm (starmaker)
- tgfb1a (transforming growth factor, beta 1a)
- thoc1 (THO complex 1)
- thraa (thyroid hormone receptor alpha a)
- tmem184a (transmembrane protein 184a)
- tnfrsfa (tumor necrosis factor receptor superfamily, member a)
- tnfsf10 (TNF superfamily member 10)
- tnfsf10l3 (tumor necrosis factor (ligand) superfamily, member 10 like 3)
- tspan1 (tetraspanin 1)
- vangl2 (VANGL planar cell polarity protein 2)
- wnk1b (WNK lysine deficient protein kinase 1b)
- wnt11 (wingless-type MMTV integration site family, member 11)
- wu:fb63c04 (wu:fb63c04)
- zfp36l1b (ZFP36 like 1 zinc finger CCCH-type b)
